Glycogen Storage Disease
Homo sapiens, DisGeNET, curated associations

UMLS: C0017919
Class: Disease or Syndrome

Associated genes (27):
- PHKA2 (phosphorylase kinase regulatory subunit alpha 2): score 0.60; CTD, GENOMICS_ENGLAND; 2 papers
- PHKG2 (phosphorylase kinase catalytic subunit gamma 2): score 0.57; GENOMICS_ENGLAND; 1 papers
- GYG1 (glycogenin 1): score 0.55; CTD, GENOMICS_ENGLAND; 1 papers
- G6PC1 (glucose-6-phosphatase catalytic subunit 1): score 0.50; GENOMICS_ENGLAND; 1 papers
- SLC37A4 (solute carrier family 37 member 4): score 0.50; GENOMICS_ENGLAND; 1 papers
- GAA (alpha glucosidase): score 0.46; GENOMICS_ENGLAND; 0 papers
- GYS2 (glycogen synthase 2): score 0.44; GENOMICS_ENGLAND; 1 papers
- AGL (amylo-alpha-1,6-glucosidase and 4-alpha-glucanotransferase): score 0.43; GENOMICS_ENGLAND; 1 papers
- PFKM (phosphofructokinase, muscle): score 0.40; GENOMICS_ENGLAND; 0 papers
- GBE1 (1,4-alpha-glucan branching enzyme 1): score 0.36; GENOMICS_ENGLAND; 1 papers
- PGM1 (phosphoglucomutase 1): score 0.33; GENOMICS_ENGLAND; 2 papers
- PYGM (glycogen phosphorylase, muscle associated): score 0.33; GENOMICS_ENGLAND; 0 papers
- LAMP2 (lysosome associated membrane protein 2): score 0.31; GENOMICS_ENGLAND; 0 papers
- PGAM2 (phosphoglycerate mutase 2): score 0.31; GENOMICS_ENGLAND; 0 papers
- ALDOA (aldolase, fructose-bisphosphate A): score 0.30; GENOMICS_ENGLAND; 3 papers
- ENO3 (enolase 3): score 0.30; GENOMICS_ENGLAND; 0 papers
- FBP1 (fructose-bisphosphatase 1): score 0.30; GENOMICS_ENGLAND; 1 papers
- GYS1 (glycogen synthase 1): score 0.30; GENOMICS_ENGLAND; 0 papers
- LDHA (lactate dehydrogenase A): score 0.30; GENOMICS_ENGLAND; 2 papers
- PFKL (phosphofructokinase, liver type): score 0.30; GENOMICS_ENGLAND; 0 papers
- PGK1 (phosphoglycerate kinase 1): score 0.30; GENOMICS_ENGLAND; 0 papers
- PHKB (phosphorylase kinase regulatory subunit beta): score 0.30; GENOMICS_ENGLAND; 1 papers
- PYGL (glycogen phosphorylase L): score 0.30; GENOMICS_ENGLAND; 1 papers
- EPM2A (EPM2A glucan phosphatase, laforin): score 0.30; GENOMICS_ENGLAND; 0 papers
- FBP2 (fructose-bisphosphatase 2): score 0.30; GENOMICS_ENGLAND; 0 papers
- GYG2 (glycogenin 2): score 0.30; GENOMICS_ENGLAND; 1 papers
- NHLRC1 (NHL repeat containing E3 ubiquitin protein ligase 1): score 0.30; GENOMICS_ENGLAND; 0 papers
